PCMT1
Homo sapiens, Enrichr library BioPlex 2017

Set type: proteins that physically interact with the named protein or belong to its complex
Resource: http://bioplex.hms.harvard.edu/

Genes (23):
KLHL24, YDJC, ABI2, PDPR, ABI1, KLHL18, DTYMK, KBTBD6, MAN2C1, KLHL42, TMEM102, PYCR3, KLHL20, CSNK1E, RPIA, SHKBP1, RMC1, KCTD3, RAB3IP, ALDH16A1, KBTBD7, DERA, COPS7B
